Laterality defects dominant
Homo sapiens, Enrichr library Rare Diseases AutoRIF Gene Lists

Set type: genes associated with a disease
Resource: https://amp.pharm.mssm.edu/geneshot/

Genes (57):
ACD ARC BMP4 C5 CAST CCNO CFC1 COIL CREBBP DCC DNAAF19 DNAAF4 FGF10 FGF9 FH FLI1 FOXP2 GDF1 HCN4 HDAC1 HP IFT172 ISL1 LEFTY1 LEFTY2
LGI1 MOG MPG MSC MTR NAPB NKX2-5 NKX3-2 NODAL NOTCH3 NSF NTN1 OPA1 OPA3 PALM PAX2 PITX1 PITX2 PITX3 PKD1 PKD2 PKHD1 POLE PRKN PTCH1
RB1 RHO RSPH4A SHH SMO SYK TWIST2
